pseudophosphatase activity
Arabidopsis thaliana, Gene Ontology annotations

Maintains the phosphorylation state of certain molecules by associating with them and preventing them from associating with active phosphatases, and thus inhibiting the enzyme activity without interacting with the enzyme. Often pertains to proteins belonging to dual-specificity phosphatase family but lacking critical active site residues.

Identifier: GO:0001691
Parent terms: is a phosphatase inhibitor activity
Aspect: molecular function
Evidence codes: IDA direct assay

Genes annotated directly (1):
- AT4G11040 (Protein phosphatase 2C family protein): enables, IDA PMID:27288362
